# Vesicle Targeting, Rough ER to cis-Golgi (GO:0048207)

Organism: Homo sapiens
Source: Enrichr library GO Biological Process 2026
Set type: genes annotated to a Gene Ontology biological process
Resource: http://www.geneontology.org/

Genes (23):
CSNK1D KLHL12 PDCD6 CUL3 TRAPPC4 TRAPPC3 PREB TRAPPC8 TRAPPC1 PPP6C SAR1A TRAPPC5 TMED10 TMED2 TRAPPC12 PEF1 SAR1B TRAPPC11 TRAPPC6A TRAPPC2 GLTP TRAPPC2L TRAPPC2B
